GO term: pattern recognition receptor signaling pathway
Species: Macaca mulatta
Database: Gene Ontology annotations
Description: The series of molecular signals initiated by a ligand binding to a pattern recognition receptor (PRR), and ending with the regulation of a downstream cellular process, e.g. transcription. PRRs bind pathogen-associated molecular pattern (PAMPs), structures conserved among microbial species, or damage-associated molecular pattern (DAMPs), endogenous molecules released from damaged cells.
Identifier: GO:0002221
Synonyms: pathogen receptor signaling pathway; pathogen receptor signalling pathway; PRR signaling pathway
Parent terms: is a innate immune response-activating signaling pathway
Child terms with annotated genes: toll-like receptor signaling pathway (34); cell surface pattern recognition receptor signaling pathway (37); cytoplasmic pattern recognition receptor signaling pathway (52)
Aspect: biological process
Evidence codes: IBA biological aspect of ancestor; IEA electronic annotation

Genes annotated directly (3):
- LACC1 (laccase domain containing 1): involved in, IBA; IEA
- NOD2 (nucleotide binding oligomerization domain containing 2): involved in, IBA; IEA
- NOD1 (nucleotide binding oligomerization domain containing 1): involved in, IBA; IEA

Genes annotated directly: involved in, IEA (8):
INAVA, RNF144A, LY96, CGAS, CHUK, IKBKB, STING1, CLEC4E

Further genes annotated to more specific terms (86):
NLRP6, A0A5F7ZLK6, TRAF3, IRAK4, YWHAE, CD14, TLR10, PHB2, IRF1, TLR6, TIRAP, CLPB, IRF7, MBL2, PLCG2, DDX41, TLR4, TNIP2, XIAP, SYK, FFAR2, ECSIT, LOC712405, PRKCE, DHX58,
MAVS, MAPKAPK3, OAS3, NR1H4, MAPKAPK2, TLR7, PIK3AP1, NMI, IRAK2, MYD88, IRF3, RIGI, BECN1, TICAM1, SCIMP, OTULIN, UNC93B1, RELA, LRRC19, LBP, CD300LF, TLR9, TRAF6, TLR1, RAB11FIP2,
IRF2, TLR2, MAP3K7, TIFAB, RPS6KA3, OAS1, IRF5, TLR8, IRAK1, PYCARD, IPO5, NXPE3, TBK1, HAVCR2, BCL10, TRAF3IP3, RIPK2, CLEC7A, CMTM7, TLR3, RNF34, TIFA, TNIP3, CCDC92, PHB1,
AP3B1, DDX3X, ALPK1, TICAM2, NLRP1, NLRP3, TLR5, CD274, RNF135, NFKBIA, TRIL
